Organism: Homo sapiens
Source: Alliance of Genome Resources disease annotations
Evidence codes: IEP expression pattern

Associated genes (1):
- BCL2L1 (BCL2 like 1): marker, IEP PMID:16962107

Disease: uterus interstitial leiomyoma
An uterine fibroid that is located within the myometrium.
Identifier: DOID:13955
Synonyms: intramural leiomyoma of uterus
Parent terms: is a uterine fibroid
